GO term: engulfment of apoptotic cell
Species: Canis lupus familiaris
Database: Gene Ontology annotations
Description: The removal of the apoptotic cell by phagocytosis, by a neighboring cell or by a phagocyte.
Identifier: GO:0043652
Synonyms: engulfment of apoptotic cell corpse; engulfment of cell corpse
Parent terms: is a phagocytosis, engulfment; part of apoptotic cell clearance
Aspect: biological process
Evidence codes: IBA biological aspect of ancestor; IEA electronic annotation

Genes annotated directly (1):
- THBS1 (thrombospondin 1): involved in, IEA

Genes annotated directly: involved in, IBA; IEA (5):
- XKR8 (XK related 8)
- LOC486082 (XK-related protein 6)
- XKR4 (XK related 4)
- ADGRB1 (adhesion G protein-coupled receptor B1)
- XKR7 (XK related 7)
